# MITOCHONDRIAL FUNCTION AND APOPTOSIS REGULATION

Organism: Homo sapiens
Source: Enrichr library CM4AI U2OS Protein Localization Assemblies
Set type: subunits of a protein complex or assembly
Resource: https://cm4ai.org/

Genes (15):
LACTB NIT1 SLITRK3 ATP6V1C2 MTCH2 AGK TIMM10 MYCBP PCK2 BCKDK TIMM9 CNKSR3 BCL2L11 SLC25A13 RPL7L1
